Rh-Null Disease, Amorph Type
Rattus norvegicus, Rat Genome Database disease ontology annotations

The amorph RH-null phenotype arises from mutations at the RH locus itself that silence Rh expression and cause mild to moderate hemolytic anemia. Red blood cells exhibit characteristic morphologic and functional abnormalities including spherocytosis, stomatocytosis, and diminished lifespan. (OMIM)

Identifier: DOID:9003229
Synonyms: amorph type of RH-null phenotype; RHNA; RH-null, amorph type
Parent terms: is a congenital hemolytic anemia
Evidence codes: ISO sequence orthology

Genes annotated directly (1):
- Rhd (Rh blood group, D antigen): ISO from ClinVar; ISO from OMIM
